GO term: amylo-alpha-1,6-glucosidase activity
Species: Drosophila melanogaster
Database: Gene Ontology annotations
Description: Catalysis of the hydrolysis of (1->6)-alpha-D-glucosidic branch linkages in glycogen phosphorylase limit dextrin. Limit dextrin is the highly branched core that remains after exhaustive treatment of glycogen with glycogen phosphorylase. It is formed because these enzymes cannot hydrolyze the (1->6) glycosidic linkages present.
Identifier: GO:0004135
Synonyms: amylo-1,6-glucosidase activity
Parent terms: is a alpha-glucosidase activity
Aspect: molecular function
Evidence codes: IBA biological aspect of ancestor; IEA electronic annotation; ISS sequence or structural similarity

Genes annotated directly (1):
- CG9485 (uncharacterized protein): enables, IEA; ISS; IBA
